# quinolinic acid CTD 00007181

Organism: Homo sapiens
Source: Enrichr library DSigDB
Set type: genes related to a drug: targets, kinase assay hits, perturbation signatures and literature links
Resource: http://tanlab.ucdenver.edu/DSigDB/DSigDBv1.0/

Genes (11):
- TACC3 (transforming acidic coiled-coil containing protein 3)
- ARNT (aryl hydrocarbon receptor nuclear translocator)
- KDM4A (lysine demethylase 4A)
- EHMT2 (euchromatic histone lysine methyltransferase 2)
- KDM4E (lysine demethylase 4E)
- GAPDH (glyceraldehyde-3-phosphate dehydrogenase)
- CBFB (core-binding factor subunit beta)
- BAZ2B (bromodomain adjacent to zinc finger domain 2B)
- FGF1 (fibroblast growth factor 1)
- RUNX1 (RUNX family transcription factor 1)
- SENP8 (SUMO peptidase family member, NEDD8 specific)
